Ornithorhynchus anatinus: curated Gene Ontology annotations
Source: UniProt-GOA
Evidence codes: EXP inferred from experiment; IDA direct assay; ISS sequence or structural similarity

3',5'-cGMP-stimulated cyclic-nucleotide phosphodiesterase activity (molecular function, GO:0004118)
- PDE11A (Phosphodiesterase): enables, ISS
- PDE10A (Phosphodiesterase): enables, ISS

ATP hydrolysis activity (molecular function, GO:0016887)
- CFTR (Cystic fibrosis transmembrane conductance regulator): enables, ISS

CCR6 chemokine receptor binding (molecular function, GO:0031731)
- P0C8A5 (Defensin-B1): enables, ISS

CD4 receptor binding (molecular function, GO:0042609)
- PLSCR1 (Phospholipid scramblase): enables, ISS

DH domain binding (molecular function, GO:0097161)
- EPHA4 (receptor protein-tyrosine kinase): enables, ISS

DNA binding (molecular function, GO:0003677)
- PPARGC1A (PPARG coactivator 1 alpha): enables, ISS

DNA-binding transcription activator activity, RNA polymerase II-specific (molecular function, GO:0001228)
- PLSCR1: enables, ISS

DNA-binding transcription factor activity (molecular function, GO:0003700)
- TFAP2B (Transcription factor AP-2 C-terminal domain-containing protein): enables, ISS
- NKX3-1 (Homeobox protein Nkx-3.1): enables, ISS

DNA-binding transcription factor activity, RNA polymerase II-specific (molecular function, GO:0000981)
- TFAP2B: enables, ISS
- NKX3-1: enables, ISS

NADH dehydrogenase (ubiquinone) activity (molecular function, GO:0008137)
- MT-ND2 (NADH-ubiquinone oxidoreductase chain 2): enables, ISS
- MT-ND3 (NADH-ubiquinone oxidoreductase chain 3): enables, ISS
- MT-ND4L (NADH-ubiquinone oxidoreductase chain 4L): enables, ISS
- MT-ND4 (NADH-ubiquinone oxidoreductase chain 4): enables, ISS
- MT-ND6 (NADH-ubiquinone oxidoreductase chain 6): enables, ISS
- MT-ND5 (NADH-ubiquinone oxidoreductase chain 5): enables, ISS

RNA polymerase II cis-regulatory region sequence-specific DNA binding (molecular function, GO:0000978)
- NKX3-1: enables, ISS

SH3 domain binding (molecular function, GO:0017124)
- PLSCR1: enables, ISS

bicarbonate transmembrane transporter activity (molecular function, GO:0015106)
- CFTR: enables, ISS

cAMP binding (molecular function, GO:0030552)
- PDE10A: enables, ISS

cGMP binding (molecular function, GO:0030553)
- PDE11A: enables, ISS

calcium ion binding (molecular function, GO:0005509)
- PLSCR1: enables, ISS
- TNNC1 (Troponin C, slow skeletal and cardiac muscles): enables, ISS

chloride channel activity (molecular function, GO:0005254)
- CFTR: enables, ISS

chloride channel inhibitor activity (molecular function, GO:0019869)
- CFTR: enables, ISS

chloride transmembrane transporter activity (molecular function, GO:0015108)
- CFTR: enables, ISS

chromatin DNA binding (molecular function, GO:0031490)
- PPARGC1A: enables, ISS

cytochrome-c oxidase activity (molecular function, GO:0004129)
- MT-CO2 (Cytochrome c oxidase subunit 2): enables, ISS; contributes to, ISS
- MT-CO3 (Cytochrome c oxidase subunit 3): enables, ISS
- MT-CO1 (Cytochrome c oxidase subunit 1): enables, ISS; contributes to, ISS

cytoskeletal protein binding (molecular function, GO:0008092)
- F7BZ05 (Nebulette): enables, ISS

dolichyl-diphosphooligosaccharide-protein glycotransferase activity (molecular function, GO:0004579)
- STT3B (Dolichyl-diphosphooligosaccharide--protein glycosyltransferase subunit STT3B): enables, ISS

ephrin receptor activity (molecular function, GO:0005003)
- EPHA4: enables, ISS

epidermal growth factor receptor binding (molecular function, GO:0005154)
- PLSCR1: enables, ISS

hyalurononglucosaminidase activity (molecular function, GO:0004415)
- K4PBL9 (Hyaluronidase): enables, IDA PMID:7597719

intracellularly ATP-gated chloride channel activity (molecular function, GO:0005260)
- CFTR: enables, ISS

nitrite reductase activity (molecular function, GO:0098809)
- MB (Myoglobin): enables, ISS

nuclear estrogen receptor binding (molecular function, GO:0030331)
- NKX3-1: enables, ISS

nuclear receptor activity (molecular function, GO:0004879)
- NKX3-1: enables, ISS

outward rectifier potassium channel activity (molecular function, GO:0015271)
- KCNK2 (Potassium channel domain-containing protein): enables, ISS

oxygen carrier activity (molecular function, GO:0005344)
- MB: enables, ISS

oxysterol binding (molecular function, GO:0008142)
- CAV1 (Caveolin-1): enables, ISS

peptide binding (molecular function, GO:0042277)
- CRIP1 (Cysteine-rich protein 1): enables, ISS

peptidyl-prolyl cis-trans isomerase activity (molecular function, GO:0003755)
- PPIB (Peptidyl-prolyl cis-trans isomerase): enables, ISS

peroxidase activity (molecular function, GO:0004601)
- MB: enables, ISS

phosphatidate cytidylyltransferase activity (molecular function, GO:0004605)
- CDS1 (Phosphatidate cytidylyltransferase): enables, ISS

phosphatidylinositol-3-phosphate phosphatase activity (molecular function, GO:0004438)
- MTMR1 (phosphatidylinositol-3,5-bisphosphate 3-phosphatase): enables, ISS

phosphatidylinositol-4,5-bisphosphate phospholipase C activity (molecular function, GO:0004435)
- PLCB1 (1-phosphatidylinositol 4,5-bisphosphate phosphodiesterase): enables, ISS

phospholipid scramblase activity (molecular function, GO:0017128)
- PLSCR1: enables, ISS

polyubiquitin modification-dependent protein binding (molecular function, GO:0031593)
- BAG6 (Large proline-rich protein BAG6): enables, ISS

potassium ion leak channel activity (molecular function, GO:0022841)
- KCNK2: enables, ISS

proteasome binding (molecular function, GO:0070628)
- BAG6: enables, ISS

proton channel activity (molecular function, GO:0015252)
- MT-ATP6 (ATP synthase F(0) complex subunit a): enables, ISS

ribosome binding (molecular function, GO:0043022)
- BAG6: enables, ISS

sequence-specific DNA binding (molecular function, GO:0043565)
- TFAP2B: enables, ISS

toxin activity (molecular function, GO:0090729)
- P84715 (C-type natriuretic peptide): enables, IDA in interaction with taxon 10116 PMID:9663691

transcription cis-regulatory region binding (molecular function, GO:0000976)
- NKX3-1: enables, ISS

transcription coactivator activity (molecular function, GO:0003713)
- PPARGC1A: enables, ISS

transcription regulator inhibitor activity (molecular function, GO:0140416)
- NKX3-1: enables, ISS

zinc ion binding (molecular function, GO:0008270)
- CRIP1: enables, ISS

CDP-diacylglycerol biosynthetic process (biological process, GO:0016024)
- CDS1: involved in, ISS

DNA damage response (biological process, GO:0006974)
- NKX3-1: involved in, ISS

ERAD pathway (biological process, GO:0036503)
- BAG6: involved in, ISS

T cell costimulation (biological process, GO:0031295)
- CAV1: involved in, ISS

androgen receptor signaling pathway (biological process, GO:0030521)
- NKX3-1: involved in, ISS

aorta morphogenesis (biological process, GO:0035909)
- TFAP2B: involved in, ISS

apoptotic process (biological process, GO:0006915)
- PLSCR1: involved in, ISS

bicarbonate transport (biological process, GO:0015701)
- CFTR: involved in, ISS

brain development (biological process, GO:0007420)
- BAG6: involved in, ISS

branching involved in prostate gland morphogenesis (biological process, GO:0060442)
- NKX3-1: involved in, ISS

branching morphogenesis of an epithelial tube (biological process, GO:0048754)
- NKX3-1: involved in, ISS

calcium-mediated signaling (biological process, GO:0019722)
- P0C8A5: involved in, ISS

cardiac muscle thin filament assembly (biological process, GO:0071691)
- F7BZ05: involved in, ISS

cell-cell junction assembly (biological process, GO:0007043)
- FLCN (Folliculin): involved in, ISS

cellular response to UV-B (biological process, GO:0071493)
- CRIP1: involved in, ISS

cellular response to antibiotic (biological process, GO:0071236)
- CRIP1: involved in, ISS

cellular response to cAMP (biological process, GO:0071320)
- CFTR: involved in, ISS

cellular response to forskolin (biological process, GO:1904322)
- CFTR: involved in, ISS

cellular response to oxidative stress (biological process, GO:0034599)
- PPARGC1A: involved in, ISS

cellular response to steroid hormone stimulus (biological process, GO:0071383)
- NKX3-1: involved in, ISS

chloride transmembrane transport (biological process, GO:1902476)
- CFTR: involved in, ISS

collecting duct development (biological process, GO:0072044)
- TFAP2B: involved in, ISS

defense response to Gram-negative bacterium (biological process, GO:0050829)
- P0C8A5: involved in, ISS

defense response to Gram-positive bacterium (biological process, GO:0050830)
- P0C8A5: involved in, ISS

defense response to virus (biological process, GO:0051607)
- PLSCR1: involved in, ISS

distal tubule development (biological process, GO:0072017)
- TFAP2B: involved in, ISS

ductus arteriosus closure (biological process, GO:0097070)
- TFAP2B: involved in, ISS

endoplasmic reticulum stress-induced pre-emptive quality control (biological process, GO:0061857)
- BAG6: involved in, ISS

energy homeostasis (biological process, GO:0097009)
- FLCN: involved in, ISS
- PPARGC1A: involved in, ISS

ephrin receptor signaling pathway (biological process, GO:0048013)
- EPHA4: involved in, ISS

epithelial cell proliferation involved in salivary gland morphogenesis (biological process, GO:0060664)
- NKX3-1: involved in, ISS

forelimb morphogenesis (biological process, GO:0035136)
- TFAP2B: involved in, ISS

glucose metabolic process (biological process, GO:0006006)
- TFAP2B: involved in, ISS

hemopoiesis (biological process, GO:0030097)
- FLCN: involved in, ISS

hindlimb morphogenesis (biological process, GO:0035137)
- TFAP2B: involved in, ISS

internal peptidyl-lysine acetylation (biological process, GO:0018393)
- BAG6: involved in, ISS

intracellular pH elevation (biological process, GO:0051454)
- CFTR: involved in, ISS

intracellular signal transduction (biological process, GO:0035556)
- FLCN: involved in, ISS

intrinsic apoptotic signaling pathway in response to DNA damage (biological process, GO:0008630)
- CRIP1: involved in, ISS

intrinsic apoptotic signaling pathway in response to DNA damage by p53 class mediator (biological process, GO:0042771)
- BAG6: involved in, ISS

intrinsic apoptotic signaling pathway in response to endoplasmic reticulum stress (biological process, GO:0070059)
- BAG6: involved in, ISS

kidney development (biological process, GO:0001822)
- TFAP2B: involved in, ISS
- BAG6: involved in, ISS

lung development (biological process, GO:0030324)
- BAG6: involved in, ISS

mRNA stabilization (biological process, GO:0048255)
- VIP (Glucagon / GIP / secretin / VIP family domain-containing protein): involved in, ISS

male meiotic nuclear division (biological process, GO:0007140)
- ASZ1 (Ankyrin repeat, SAM and basic leucine zipper domain-containing protein 1): involved in, ISS

membrane hyperpolarization (biological process, GO:0060081)
- CFTR: involved in, ISS

mesenchyme migration (biological process, GO:0090131)
- ACTA2 (Actin alpha 2, smooth muscle): involved in, ISS

mitochondrial electron transport, NADH to ubiquinone (biological process, GO:0006120)
- MT-ND2: involved in, ISS
- MT-ND3: involved in, ISS
- MT-ND4: involved in, ISS
- MT-ND6: involved in, ISS
- MT-ND5: involved in, ISS

mitochondrial respiratory chain complex I assembly (biological process, GO:0032981)
- MT-ND2: involved in, ISS
- MT-ND4: involved in, ISS
- MT-ND6: involved in, ISS
- MT-ND5: involved in, ISS

multicellular organismal-level water homeostasis (biological process, GO:0050891)
- CFTR: involved in, ISS

negative regulation of DNA-templated transcription (biological process, GO:0045892)
- TFAP2B: involved in, ISS
- NKX3-1: involved in, ISS

negative regulation of ERK1 and ERK2 cascade (biological process, GO:0070373)
- FLCN: involved in, ISS

negative regulation of Rho protein signal transduction (biological process, GO:0035024)
- FLCN: involved in, ISS

negative regulation of TOR signaling (biological process, GO:0032007)
- FLCN: involved in, ISS

negative regulation of apoptotic process (biological process, GO:0043066)
- TFAP2B: acts upstream of negative effect, ISS

negative regulation of cell population proliferation (biological process, GO:0008285)
- TFAP2B: involved in, ISS

negative regulation of cell proliferation involved in kidney development (biological process, GO:1901723)
- FLCN: involved in, ISS

negative regulation of epithelial cell proliferation (biological process, GO:0050680)
- NKX3-1: involved in, ISS

negative regulation of epithelial cell proliferation involved in prostate gland development (biological process, GO:0060770)
- NKX3-1: involved in, ISS

negative regulation of insulin-like growth factor receptor signaling pathway (biological process, GO:0043569)
- NKX3-1: involved in, ISS

negative regulation of neuron apoptotic process (biological process, GO:0043524)
- PPARGC1A: involved in, ISS

negative regulation of phosphatidylinositol 3-kinase/protein kinase B signal transduction (biological process, GO:0051898)
- FLCN: involved in, ISS

negative regulation of proteasomal ubiquitin-dependent protein catabolic process (biological process, GO:0032435)
- BAG6: involved in, ISS

negative regulation of proteolysis (biological process, GO:0045861)
- BAG6: involved in, ISS

negative regulation of transcription by RNA polymerase II (biological process, GO:0000122)
- FLCN: involved in, ISS
- FNIP1 (UDENN FNIP1/2-type domain-containing protein): involved in, ISS
- TFAP2B: involved in, ISS

negative regulation of viral genome replication (biological process, GO:0045071)
- PLSCR1: involved in, ISS

phosphatidylinositol biosynthetic process (biological process, GO:0006661)
- CDS1: involved in, ISS

plasma membrane phospholipid scrambling (biological process, GO:0017121)
- PLSCR1: involved in, ISS

positive chemotaxis (biological process, GO:0050918)
- MET (Hepatocyte growth factor receptor): involved in, ISS

positive regulation of DNA topoisomerase (ATP-hydrolyzing) activity (biological process, GO:2000373)
- PLSCR1: involved in, ISS

positive regulation of DNA-templated transcription (biological process, GO:0045893)
- PPARGC1A: involved in, ISS
- NKX3-1: involved in, ISS

positive regulation of TOR signaling (biological process, GO:0032008)
- FLCN: involved in, ISS

positive regulation of androgen secretion (biological process, GO:2000836)
- NKX3-1: involved in, ISS

positive regulation of apoptotic process (biological process, GO:0043065)
- FLCN: involved in, ISS

positive regulation of cell division (biological process, GO:0051781)
- NKX3-1: involved in, ISS

positive regulation of cell population proliferation (biological process, GO:0008284)
- TFAP2B: involved in, ISS
- NKX3-1: involved in, ISS

positive regulation of endothelial cell chemotaxis (biological process, GO:2001028)
- MET: involved in, ISS

positive regulation of flagellated sperm motility involved in capacitation (biological process, GO:0060474)
- P0C8A5: involved in, ISS

positive regulation of gene expression (biological process, GO:0010628)
- ACTA2: involved in, ISS (has input UniProtKB:E1C3A6)
- NKX3-1: involved in, ISS

positive regulation of innate immune response (biological process, GO:0045089)
- PLSCR1: involved in, ISS

positive regulation of intrinsic apoptotic signaling pathway (biological process, GO:2001244)
- NKX3-1: involved in, ISS

positive regulation of mitotic cell cycle (biological process, GO:0045931)
- NKX3-1: involved in, ISS

positive regulation of neuron apoptotic process (biological process, GO:0043525)
- TFAP2B: involved in, ISS

positive regulation of phosphatidylinositol 3-kinase/protein kinase B signal transduction (biological process, GO:0051897)
- NKX3-1: involved in, ISS

positive regulation of transcription by RNA polymerase II (biological process, GO:0045944)
- PPARGC1A: involved in, ISS
- PLSCR1: involved in, ISS
- TFAP2B: involved in, ISS
- NKX3-1: involved in, ISS

positive regulation of transforming growth factor beta receptor signaling pathway (biological process, GO:0030511)
- FLCN: involved in, ISS

potassium ion transmembrane transport (biological process, GO:0071805)
- KCNK2: involved in, ISS

prolactin secretion (biological process, GO:0070459)
- VIP: involved in, ISS

proteasomal protein catabolic process (biological process, GO:0010498)
- BAG6: involved in, ISS

protein N-linked glycosylation (biological process, GO:0006487)
- STT3B: involved in, ISS

protein folding (biological process, GO:0006457)
- PPIB: involved in, ISS

protein stabilization (biological process, GO:0050821)
- BAG6: involved in, ISS

proton motive force-driven ATP synthesis (biological process, GO:0015986)
- MT-ATP6: involved in, ISS

proton transmembrane transport (biological process, GO:1902600)
- MT-ATP6: involved in, ISS

receptor internalization (biological process, GO:0031623)
- CAV1: involved in, ISS

regulation of BMP signaling pathway (biological process, GO:0030510)
- TFAP2B: involved in, ISS

regulation of Fc receptor mediated stimulatory signaling pathway (biological process, GO:0060368)
- PLSCR1: involved in, ISS

regulation of TOR signaling (biological process, GO:0032006)
- FLCN: involved in, ISS

regulation of apoptotic process (biological process, GO:0042981)
- BAG6: involved in, ISS

regulation of cell differentiation (biological process, GO:0045595)
- TFAP2B: involved in, ISS

regulation of embryonic development (biological process, GO:0045995)
- BAG6: involved in, ISS

regulation of insulin secretion (biological process, GO:0050796)
- TFAP2B: involved in, ISS

regulation of mast cell activation (biological process, GO:0033003)
- PLSCR1: involved in, ISS

regulation of pro-B cell differentiation (biological process, GO:2000973)
- FLCN: involved in, ISS

regulation of transcription by RNA polymerase II (biological process, GO:0006357)
- TFAP2B: involved in, ISS

removal of superoxide radicals (biological process, GO:0019430)
- MB: involved in, ISS

respiratory chain complex IV assembly (biological process, GO:0008535)
- MT-CO3: involved in, ISS

respiratory electron transport chain (biological process, GO:0022904)
- PPARGC1A: involved in, ISS

response to antibiotic (biological process, GO:0046677)
- HSP90AA1 (Histidine kinase/HSP90-like ATPase domain-containing protein): involved in, ISS

response to cold (biological process, GO:0009409)
- HSP90AA1: involved in, ISS
- HSPA2 (Heat shock-related 70 kDa protein 2): involved in, ISS

response to endoplasmic reticulum stress (biological process, GO:0034976)
- CFTR: involved in, ISS

response to heat (biological process, GO:0009408)
- HSP90AA1: involved in, ISS
- HSPA2: involved in, ISS

response to muscle activity (biological process, GO:0014850)
- PPARGC1A: involved in, ISS

response to testosterone (biological process, GO:0033574)
- NKX3-1: involved in, ISS

response to zinc ion (biological process, GO:0010043)
- CRIP1: involved in, ISS

salivary gland development (biological process, GO:0007431)
- NKX3-1: involved in, ISS

semaphorin-plexin signaling pathway (biological process, GO:0071526)
- MET: involved in, ISS

skeletal muscle satellite cell migration (biological process, GO:1902766)
- RHOA (Ras homolog family member A): involved in, ISS

sperm capacitation (biological process, GO:0048240)
- CFTR: involved in, ISS

spermatogenesis (biological process, GO:0007283)
- BAG6: involved in, ISS
- ASZ1: involved in, ISS

sympathetic nervous system development (biological process, GO:0048485)
- TFAP2B: involved in, ISS

synaptonemal complex assembly (biological process, GO:0007130)
- BAG6: involved in, ISS

tail-anchored membrane protein insertion into ER membrane (biological process, GO:0071816)
- BAG6: involved in, ISS

transepithelial water transport (biological process, GO:0035377)
- CFTR: involved in, ISS

transposable element silencing (biological process, GO:0010526)
- ASZ1: involved in, ISS

ubiquitin-dependent protein catabolic process (biological process, GO:0006511)
- BAG6: involved in, ISS

venom-mediated disruption of extracellular matrix in another organism (biological process, GO:0044523)
- K4PBL9: involved in, IDA PMID:7597719

venom-mediated edema (biological process, GO:0044398)
- P84715: involved in, IDA in interaction with taxon 10116 PMID:9663691

venom-mediated mast cell degranulation (biological process, GO:0044480)
- P84715: involved in, IDA (has output histamine) in interaction with taxon 10116 PMID:9663691

venom-mediated smooth muscle relaxation (biological process, GO:0044617)
- P84715: involved in, IDA in interaction with taxon 10116 PMID:9663691

wound healing, spreading of cells (biological process, GO:0044319)
- RHOA: involved in, ISS

BAT3 complex (cellular component, GO:0071818)
- BAG6: part of, ISS

FAR/SIP/STRIPAK complex (cellular component, GO:0090443)
- CTTNBP2 (Cortactin-binding protein 2): part of, ISS

Golgi apparatus (cellular component, GO:0005794)
- PLSCR1: located in, ISS

Z disc (cellular component, GO:0030018)
- F7BZ05: located in, ISS

apical plasma membrane (cellular component, GO:0016324)
- CFTR: located in, ISS

caveola (cellular component, GO:0005901)
- CAV1: located in, ISS

cell body (cellular component, GO:0044297)
- ACTA2: located in, ISS (part of mesenchymal stem cell)

cell-cell contact zone (cellular component, GO:0044291)
- FLCN: colocalizes with, ISS

cytoplasm (cellular component, GO:0005737)
- CAV1: located in, ISS
- HSP90AA1: located in, ISS
- FLCN: located in, ISS
- ACTA2: located in, ISS (part of mesenchymal stem cell)
- MTMR1: located in, ISS
- CRIP1: located in, ISS
- EPHA4: located in, ISS

cytoskeleton (cellular component, GO:0005856)
- ACTB (Actin, cytoplasmic 1): located in, ISS

cytosol (cellular component, GO:0005829)
- PLSCR1: located in, ISS
- BAG6: located in, ISS

dendritic spine (cellular component, GO:0043197)
- CTTNBP2: located in, ISS

dense body (cellular component, GO:0097433)
- ACTB: located in, ISS

early endosome (cellular component, GO:0005769)
- CFTR: located in, ISS

early endosome membrane (cellular component, GO:0031901)
- CFTR: located in, ISS

endoplasmic reticulum (cellular component, GO:0005783)
- CDS1: located in, ISS

endoplasmic reticulum membrane (cellular component, GO:0005789)
- CDS1: located in, ISS
- CFTR: located in, ISS

endosome (cellular component, GO:0005768)
- CAV1: located in, ISS

extracellular region (cellular component, GO:0005576)
- P0C8B2 (Ornithorhynchus venom defensin-like peptide A): located in, ISS
- P82141 (Defensin-like peptide 3): located in, IDA PMID:10417345
- P0C8A5: located in, ISS
- P82172 (Defensin-like peptide 1): located in, IDA PMID:10417345
- P82140 (Defensin-like peptide 2/4): located in, IDA PMID:10417345
- K4PBL9: located in, IDA PMID:7597719
- P84715: located in, IDA PMID:9663691; located in, EXP PMID:7597719; located in, EXP PMID:9827022

filopodium (cellular component, GO:0030175)
- ACTA2: located in, ISS (part of mesenchymal stem cell)

focal adhesion (cellular component, GO:0005925)
- ACTB: located in, ISS

lamellipodium (cellular component, GO:0030027)
- ACTA2: located in, ISS (part of mesenchymal stem cell)

membrane (cellular component, GO:0016020)
- CFTR: located in, ISS

membrane raft (cellular component, GO:0045121)
- CAV1: located in, ISS
- PLSCR1: located in, ISS

midbody (cellular component, GO:0030496)
- FLCN: colocalizes with, ISS

mitochondrial inner membrane (cellular component, GO:0005743)
- MT-CO2: located in, ISS
- MT-ND2: located in, ISS
- MT-CYB (Cytochrome b): located in, ISS
- MT-ND3: located in, ISS
- MT-ND4L: located in, ISS
- MT-CO3: located in, ISS
- MT-ND4: located in, ISS
- MT-ND6: located in, ISS
- MT-CO1: located in, ISS
- MT-ND5: located in, ISS

nucleolus (cellular component, GO:0005730)
- PLSCR1: located in, ISS

nucleus (cellular component, GO:0005634)
- HSP90AA1: located in, ISS
- FLCN: located in, ISS
- PPARGC1A: located in, ISS
- TFAP2B: located in, ISS
- BAG6: located in, ISS
- NKX3-1: located in, ISS
- CFTR: located in, ISS

oligosaccharyltransferase complex (cellular component, GO:0008250)
- STT3B: part of, ISS

pi-body (cellular component, GO:0071546)
- ASZ1: located in, ISS

plasma membrane (cellular component, GO:0005886)
- CAV1: located in, ISS
- FLCN: located in, ISS
- PLSCR1: located in, ISS
- MTMR1: located in, ISS
- KCNK2: located in, ISS
- PRKCA (Protein kinase C): located in, ISS
- CFTR: located in, ISS
- ACTB: located in, ISS

protein-containing complex (cellular component, GO:0032991)
- PPIB: part of, ISS

proton-transporting ATP synthase complex (cellular component, GO:0045259)
- MT-ATP6: part of, ISS
- MT-ATP8 (ATP synthase F(0) complex subunit 8): part of, ISS

recycling endosome membrane (cellular component, GO:0055038)
- CFTR: located in, ISS

respiratory chain complex I (cellular component, GO:0045271)
- MT-ND4L: part of, ISS

respiratory chain complex IV (cellular component, GO:0045277)
- MT-CO2: part of, ISS
- MT-CO3: part of, ISS
- MT-CO1: part of, ISS

sarcoplasm (cellular component, GO:0016528)
- MB: located in, ISS

sperm midpiece (cellular component, GO:0097225)
- P0C8A5: located in, ISS

stress fiber (cellular component, GO:0001725)
- F7BZ05: located in, ISS
